GO term: putrescine catabolic process
Species: Mus musculus
Database: Gene Ontology annotations
Description: The chemical reactions and pathways resulting in the breakdown of putrescine, 1,4-diaminobutane; putrescine is the metabolic precursor of spermidine and spermine.
Identifier: GO:0009447
Synonyms: putrescine breakdown; putrescine catabolism; putrescine degradation
Parent terms: is a polyamine catabolic process; is a putrescine metabolic process
Aspect: biological process
Evidence codes: IEA electronic annotation; ISO sequence orthology

Genes annotated directly (2):
- Paox (polyamine oxidase (exo-N4-amino)): involved in, ISO; IEA
- Sat1 (spermidine/spermine N1-acetyl transferase 1): involved in, IEA
